sleep disorder
Homo sapiens, Harmonizome dataset DISEASES Text-mining Gene-Disease Association Evidence Scores

A disease of mental health that involves disruption of sleep patterns. (Human Disease Ontology, DOID_535)

Set type: disease
Association: gene-disease associations from automated text-mining of biomedical literature
Measurement: association by text-mining

Genes (137):
HCRT, HCRTR1, IGLON5, PER2, FXYD1, NPS, TRIB2, HCRTR2, CHKB, UTP3, CLOCK, NCKAP5, HLA-C, PAIP2, FAM3D, HLA-DQB1, ATP13A4, HLA-DQB3, RPS6KB2, MDGA2, GPR50, TIMELESS, DYNLT3, ENTPD3, ATXN3,
CDH9, PER3, RBM4, IGSF6, HRH3, BTBD9, CSNK1D, FRRS1L, OXR1, LEP, PRSS30P, TSEN54, NPPB, ELP4, OPRD1, DIAPH3, CSN1S1, KCNK3, KLK15, ADAMTS2, PPAN-P2RY11, P2RY11, HTR2A, IK, HLA-DRB5,
VPS13D, NPPA, GHRL, ART1, POLE, NOTO, TFAP2B, NPAS2, P2RX2, KCNK9, IREB2, CTNNA3, DAOA, TRIB3, TPH2, PCP2, AURKAIP1, CGA, UBE3A, GRIN2A, SPRED1, ARID1B, LSR, SMTNL1, BTG2,
ALDH5A1, NFATC2, CSNK2A1, CRY2, P2RX3, CRAT, COX8A, AKR7A2, HLA-DRB4, PDXK, SHANK3, PROKR2, CRY1, ACSL1, OPRK1, CTSH, NRCAM, PTK7, DBH, TRH, RBFOX3, SRPX2, POMC, CACNA1C, FTH1,
FTL, CNTNAP2, DYNLT1, PROK2, KRT16, HLA-DQA1, SLC6A4, NCR3, CHRM3, CRH, TNF, MEIS1, SLC6A2, RHCE, CORT, TPH1, RHD, IKBKG, LCK, COMT, CPB1, CHKA, CCNA2, EP300, TACR1,
MAOA, PTPA, NOS2, FGFR3, S100B, MECP2, LMNA, CRP, CST3, IGF1, EDN1, NR3C1
